Organism: Homo sapiens
Source: EHMN, ConsensusPathDB

Genes (12):
ACAA2 ACADL ACADM ACADSB AMACR ECHS1 EHHADH HADH HADHA HADHB HSD17B10 HSD17B4

Pathway: Dimethyl-branched-chain fatty acid mitochondrial beta-oxidation
